Organism: Gallus gallus
Source: Gene Ontology annotations
Aspect: molecular function
Evidence codes: IBA biological aspect of ancestor

Genes annotated directly: enables, IBA (8):
- LOC101747587 (polyubiquitin-C-like)
- NEDD8 (NEDD8 ubiquitin like modifier)
- RPS27A (ribosomal protein S27a)
- SUMO1 (small ubiquitin-like modifier 1)
- SUMO2 (small ubiquitin-like modifier 2)
- SUMO3 (small ubiquitin-like modifier 3)
- UBA52 (ubiquitin A-52 residue ribosomal protein fusion product 1)
- URM1 (ubiquitin related modifier 1)

GO term: protein tag activity
A molecular function exhibited by a protein that is covalently attached (AKA tagged or conjugated) to another protein where it acts as a marker, recognized by the cellular apparatus to target the tagged protein for some cellular process such as modification, sequestration, transport or degradation.
Identifier: GO:0031386
Synonyms: protein tag; ubiquitin-like protein modifier
Parent terms: is a molecular tag activity
